Organism: Homo sapiens
Source: Human Phenotype Ontology gene annotations

Genes with this phenotype in their diseases (1):
- CCT3 (chaperonin containing TCP1 subunit 3): neurodevelopmental disorder with speech or visual impairment and brain hypomyelination (OMIM:621034, 1/1)

Further genes annotated to more specific terms (74):
- AARS1 (alanyl-tRNA synthetase 1)
- ADAT3 (adenosine deaminase tRNA specific 3)
- ARID1B (AT-rich interaction domain 1B)
- ATPAF2 (ATP synthase mitochondrial F1 complex assembly factor 2)
- BAP1 (BRCA1 associated deubiquitinase 1)
- CCDC8 (coiled-coil domain containing 8 subunit of 3M complex)
- CHRNG (cholinergic receptor nicotinic gamma subunit)
- CLTCL1 (clathrin heavy chain like 1)
- COASY (Coenzyme A synthase)
- COL25A1 (collagen type XXV alpha 1 chain)
- CUL7 (cullin 7)
- DOK7 (docking protein 7)
- DPH5 (diphthamide biosynthesis 5)
- EMG1 (EMG1 N1-specific pseudouridine methyltransferase)
- EN1 (engrailed homeobox 1)
- EPB41L1 (erythrocyte membrane protein band 4.1 like 1)
- ERCC1 (ERCC excision repair 1, endonuclease non-catalytic subunit)
- ERCC2 (ERCC excision repair 2, TFIIH core complex helicase subunit)
- ERCC5 (ERCC excision repair 5, endonuclease)
- ERCC6 (ERCC excision repair 6, chromatin remodeling factor)
- ERGIC1 (endoplasmic reticulum-golgi intermediate compartment 1)
- EXOC7 (exocyst complex component 7)
- FGFR2 (fibroblast growth factor receptor 2)
- FIG4 (FIG4 phosphoinositide 5-phosphatase)
- FILIP1 (filamin A interacting protein 1)
- FLNA (filamin A)
- GLE1 (GLE1 RNA export mediator)
- H4C9 (H4 clustered histone 9)
- HOXD10 (homeobox D10)
- IPO8 (importin 8)
- KATNB1 (katanin regulatory subunit B1)
- KCNK3 (potassium two pore domain channel subfamily K member 3)
- KIF14 (kinesin family member 14)
- LMNA (lamin A/C)
- MAF (MAF bZIP transcription factor)
- MAGEL2 (MAGE family member L2)
- MUSK (muscle associated receptor tyrosine kinase)
- MYBPC1 (myosin binding protein C1)
- MYH3 (myosin heavy chain 3)
- MYL11 (myosin light chain 11)
- NALCN (sodium leak channel, non-selective)
- NDE1 (nudE neurodevelopment protein 1)
- NUP188 (nucleoporin 188)
- NUP88 (nucleoporin 88)
- OBSL1 (obscurin like cytoskeletal adaptor 1)
- OTUD5 (OTU deubiquitinase 5)
- PEX1 (peroxisomal biogenesis factor 1)
- PHEX (phosphate regulating endopeptidase X-linked)
- PHGDH (phosphoglycerate dehydrogenase)
- PLAA (phospholipase A2 activating protein)
- POR (cytochrome p450 oxidoreductase)
- PSAT1 (phosphoserine aminotransferase 1)
- PUF60 (poly(U) binding splicing factor 60)
- RBM10 (RNA binding motif protein 10)
- RBMX (RNA binding motif protein X-linked)
- RELN (reelin)
- RSPRY1 (ring finger and SPRY domain containing 1)
- SAMD9 (sterile alpha motif domain containing 9)
- SCYL2 (SCY1 like pseudokinase 2)
- SLC29A3 (solute carrier family 29 member 3)
- SLC2A10 (solute carrier family 2 member 10)
- SMPD4 (sphingomyelin phosphodiesterase 4)
- SOX4 (SRY-box transcription factor 4)
- TBC1D32 (TBC1 domain family member 32)
- TELO2 (telomere maintenance 2)
- THOC2 (THO complex subunit 2)
- TNNI2 (troponin I2, fast skeletal type)
- TNNT3 (troponin T3, fast skeletal type)
- TOR1A (torsin family 1 member A)
- TPM2 (tropomyosin 2)
- VAC14 (VAC14 component of PIKFYVE complex)
- WRN (WRN RecQ like helicase)
- ZC4H2 (zinc finger C4H2-type containing)
- ZMPSTE24 (zinc metallopeptidase STE24)

Phenotype: Abnormal talus morphology
An abnormality of the talus.
Identifier: HP:0008365
Synonyms: Abnormal large bone of ankle
Parent terms: is a Abnormality of the tarsal bones
Child terms with annotated genes: Tarsal osteovalgus (1); Rocker bottom foot (71); Shortening of the talar neck (1); Talar aplasia (1)
